microRNA set: trachea morphogenesis (GO:0060439)
Species: Rattus norvegicus
Database: miEAA, GO Annotations indirect mature

microRNAs (1):
- rno-miR-200a-3p
